Organism: Homo sapiens
Source: Harmonizome dataset CTD Gene-Chemical Interactions
Set type: chemical
Association: gene-chemical associations by manual literature curation
Measurement: association by literature curation

Genes (12):
PMAIP1, GSK3B, IL6, ABCC2, MCL1, CTNNB1, ABCB1, ABCC4, AIFM1, TNF, DIABLO, ABCG2

Gene set: 6-bromoindirubin-3'-oxime
Link: http://ctdbase.org/detail.go?type=chem&acc=C483321
